LINC00272 (Homo sapiens): relations recorded in curated interaction databases

LINC00272 interacts with ELAVL1 (BioGRID) [PMID 19322201].